Organism: Homo sapiens
Source: Probes & Drugs

Targets (6):
- ADRA1A (adrenoceptor alpha 1A): biochemical pActivity 5.22
- ADRA1B (adrenoceptor alpha 1B): biochemical pActivity 5.22
- ADRA1D (adrenoceptor alpha 1D): biochemical pActivity 5.22
- ADRA2A (adrenoceptor alpha 2A): cellular pActivity 7.02
- ADRA2B (adrenoceptor alpha 2B): cellular pActivity 6.23
- ADRA2C (adrenoceptor alpha 2C): cellular pActivity 5.96

Compound: PD129150
